# tRNA-splicing ligase complex

Organism: Gallus gallus
Source: Gene Ontology annotations
Aspect: cellular component
Evidence codes: IBA biological aspect of ancestor; IEA electronic annotation; ISS sequence or structural similarity

A protein complex that catalyzes the ligation of cleaved pre-tRNAs by directly joining spliced tRNA halves to mature-sized tRNAs by incorporating the precursor-derived splice junction phosphate into the mature tRNA as a canonical 3',5'-phosphodiester.

Genes annotated directly (7):
- C2orf49 (C2orf49 homolog): part of, IEA; IBA
- DDX1 (DEAD-box helicase 1): part of, IEA; ISS
- RCJMB04_12m8: part of, IEA; ISS; IBA
- RTCB (RNA 2',3'-cyclic phosphate and 5'-OH ligase): part of, IEA; IBA
- RTRAF (RNA transcription, translation and transport factor): part of, IBA; IEA
- TSLIG3B (tRNA splicing ligase complex subunit 3B): part of, IBA; IEA
- ZBTB8OS (zinc finger and BTB domain containing 8 opposite strand): part of, IBA; IEA

Identifier: GO:0072669
Synonyms: tRNA splicing ligase complex
Parent terms: is a intracellular protein-containing complex; is a catalytic complex
